medulloblastoma
Xenopus laevis, Alliance of Genome Resources disease annotations

An infratentorial cancer that is located in the lower part of the brain and is a type of primitive neuroectodermal tumor.

Identifier: DOID:0050902
Synonyms: brain medulloblastoma; circumscribed arachnoidal cerebellar sarcoma; CNS PNET; CPNET; desmoplastic medulloblastoma; desmoplastic medulloblastomas
Parent terms: is a infratentorial cancer; is a Primitive Neuroectodermal Tumors
Evidence codes: IEA electronic annotation

Associated genes (25):
- apc.L (adenomatous polyposis coli L homeolog): implicated via orthology, IEA based on APC (Hsa)
- apc.S (adenomatous polyposis coli S homeolog): implicated via orthology, IEA based on APC (Hsa)
- brca2.L (BRCA2, DNA repair associated L homeolog): implicated via orthology, IEA based on BRCA2 (Hsa)
- cdk6.L (cyclin-dependent kinase 6 L homeolog): marker via orthology, IEA based on CDK6 (Hsa)
- cdk6.S (cyclin-dependent kinase 6 S homeolog): marker via orthology, IEA based on CDK6 (Hsa)
- ctnnb1.L (catenin beta 1 L homeolog): implicated via orthology, IEA based on CTNNB1 (Hsa)
- ctnnb1.S (catenin beta 1 S homeolog): implicated via orthology, IEA based on CTNNB1 (Hsa)
- elp1.S (elongator acetyltransferase complex subunit 1S homeolog): implicated via orthology, IEA based on ELP1 (Hsa)
- gstm1.S (glutathione S-transferase mu 1 S homeolog): implicated via orthology, IEA based on GSTM1 (Hsa)
- gstt1.L (glutathione S-transferase theta 1 L homeolog): implicated via orthology, IEA based on GSTT1 (Hsa)
- kdm4b.L (lysine (K)-specific demethylase 4B L homeolog): marker via orthology, IEA based on KDM4B (Hsa)
- kdm4c.L (lysine (K)-specific demethylase 4C L homeolog): marker via orthology, IEA based on KDM4C (Hsa)
- kdm4c.S (lysine (K)-specific demethylase 4C S homeolog): marker via orthology, IEA based on KDM4C (Hsa)
- mycn.L (MYCN proto-oncogene, bHLH transcription factor L homeolog): implicated via orthology, IEA based on MYCN (Hsa)
- mycn.S (MYCN proto-oncogene, bHLH transcription factor S homeolog): implicated via orthology, IEA based on MYCN (Hsa)
- pdgfra.L (platelet derived growth factor receptor alpha L homeolog): marker via orthology, IEA based on PDGFRA (Hsa)
- pdgfra.S (platelet derived growth factor receptor alpha S homeolog): marker via orthology, IEA based on PDGFRA (Hsa)
- ptch2.L (patched 2 L homeolog): implicated via orthology, IEA based on PTCH2 (Hsa)
- ptch2.S (patched 2 S homeolog): implicated via orthology, IEA based on PTCH2 (Hsa)
- sufu.L (SUFU negative regulator of hedgehog signaling L homeolog): implicated via orthology, IEA based on SUFU (Hsa)
- sufu.S (SUFU negative regulator of hedgehog signaling S homeolog): implicated via orthology, IEA based on SUFU (Hsa)
- tp53.L (tumor protein p53 L homeolog): marker via orthology, IEA based on TP53 (Hsa)
- tp53.S (tumor protein p53 S homeolog): marker via orthology, IEA based on TP53 (Hsa)
- tsc2.L (TSC complex subunit 2 L homeolog): implicated via orthology, IEA based on TSC2 (Hsa)
- tsc2.S (TSC complex subunit 2 S homeolog): implicated via orthology, IEA based on TSC2 (Hsa)
